Organism: Danio rerio
Source: Gene Ontology annotations
Aspect: cellular component
Evidence codes: IEA electronic annotation

Genes annotated directly (3):
- coq5 (coenzyme Q5, methyltransferase): located in, IEA
- coq6 (coenzyme Q6 monooxygenase): located in, IEA
- coq4 (coenzyme Q4 homolog (S. cerevisiae)): located in, IEA

GO term: extrinsic component of mitochondrial inner membrane
The component of mitochondrial inner membrane consisting of gene products and protein complexes that are loosely bound to one of its surfaces, but not integrated into the hydrophobic region.
Identifier: GO:0031314
Parent terms: is a extrinsic component of organelle membrane; part of mitochondrial inner membrane
